PAX3 (paired box 3)
Homo sapiens, ChEA3 tissue library, ovary

Content: genes co-expressed with the factor in samples of this tissue

Co-expressed genes (300):
FSCN1P1, MDFI, LRRIQ3, XXBAC-B562F10.12, RP11-16L9.1, DAW1, SIM1, FADS6, PRMT1P1, MAGI3, MYCN, ZNF567, FZD7, SLC6A9, IL11RA, AC254944.1, FCHO1, ACER1, ANKS1B, ABHD17AP1, ATG9B, ZNF777, CHCHD2P6, TMEM185A, ACYP2,
RC3H2, MAMSTR, DISP3, WDR59, RP11-12M9.4, NMNAT3, SLC60A2, JMJD7, RP11-465N4.2, ADAM1B, PDE2A, PPFIA3, KCNAB2, RAB25, MYH7B, RAB26, NLRP11, RP11-349N19.2, CACNA1G, TRIM60, EVL, LTBP1, IGDCC3, FBXO41, ECE2,
SYT8, TSPAN18, GNPTAB, RAVER1, MCRIP1, EGLN2, ZNF672, DOC2B, DCHS1, COG8, MYBPC3, CAMLG, ADCK2, RP11-88H1.1, GYPA, RHOT2, POLRMT, RASL11B, STARD13, GRK3, ERICH3, USP19, PKD1, SLC2A8, KCNH4,
IGHD3-10, RP11-276H19.4, DEFB133, RP11-468N14.4, GOLGA8J, IRS1, OR4A9P, HIPK2, FAM27D1, OR8J3, DDX51, SIRPB2, IGHD3-3, IGHD2-15, ARMC6, RP11-536C10.2, WI2-2373I1.1, ID2, BPY2, BPY2B, BPY2C, RP11-485B17.5, RP1-81D8.6, SERF1AP1, DCTN1,
OR8I4P, CH17-223I5.10, RP11-600G3.1, IGHD3-9, SLIRP-OT1, RP11-313I2.6, KRTAP17-1, RP11-79C6.1, RP11-12P19.2, RP5-1125M8.3, IGHD2-8, KB-1125A3.14, TRAJ61, CTD-2206N4.1, RP11-474O21.2, PRR20FP, KRTAP9-11P, IGLJ6, MOSPD3, GPM6BP3, AC008746.9, KRTAP12-3, IGLJ4, OR4A44P, IGHD2-2,
RP11-299H22.4, RP11-536C10.15, IGHV3-50, TMEM132A, IGKV2-36, KRTAP20-1, FRG2GP, RP11-56L13.6, KRTAP19-6, DEFB113, CYCSP22, RP11-286H14.1, TRAJ54, UBE2Q2P8, RP11-384D10.1, RP11-467N20.11, RP1-253B10.2, IGHD3OR15-3A, IGHD3OR15-3B, RP11-683L23.6, RP11-284H12.1, RP1-73A14.1, RP11-626K17.2, RP11-932O9.3, OR4A2P,
FAM157A, RP11-19P22.6, GLUD1P5, IGLJ5, H2ACP1, RP11-244H3.4, RP11-536P16.8, RP11-2P2.1, KRTAP22-1, RP11-80F22.16, AP1B1P2, RP3-357I16.1, RP11-344N17.6, RP11-285A15.1, TRAJ41, RP11-148O7.2, RP11-651H2.1, RP11-453N3.7, RP11-536P16.4, CYCSP42, TRMT112P5, RP11-281H11.2, TRGV11, AP5Z1, TUBBP11,
RNF138P2, AC005626.3, RP11-436P7.2, RP11-56O18.1, RP11-753E22.2, DBR1, RP4-657M3.2, RP11-700E23.3, LL22NC03-23C6.15, RP11-386D6.3, RP11-472F19.1, RP13-34L8.7, RPL36P1, RP11-480G7.3, NPS, LCE1D, IGHJ1P, RP11-693N9.2, TRAJ58, RAC1P8, RP11-229C3.4, RP11-417P24.1, RP11-817O13.1, RP11-102D18.1, MEF2AP1,
IGLV3-2, TRAJ57, RP11-174C7.1, RP11-467N20.6, RP11-31A23.1, OR4R1P, OBSL1, PRELID3BP2, CTD-3073N11.7, RP11-745K9.2, RP11-524L6.3, RP11-793L10.1, SOCS5P1, IGHVII-1-1, RPL22P5, RP11-960H2.1, WARS2P1, RP11-529J17.5, IGHD3-16, RP11-790I12.4, UBE2V1P10, RP11-529A4.5, SNRPGP6, RP11-197P3.1, RP11-586K12.7,
IGHVII-51-2, PYY3, MTATP6P30, RP5-831C21.1, LA16C-60G3.5, RP11-368E13.1, RP11-424E7.5, MTND3P24, RP11-292K15.1, RP5-1193P9.4, IGKV2-19, RPL34P3, TRAJ8, AC012306.2, RP11-453D21.1, LL22NC03-84E4.13, LL22NC03-84E4.8, RP11-812E19.13, RP11-443C10.3, RP11-510N19.2, RP11-61K20.1, KRTAP19-9P, OR10AK1P, RP11-463M14.1, RP11-163I18.2,
OR5J7P, RP11-265D19.8, IGHV8-51-1, RPL7AP13, RPL21P38, IGLV3-15, RP11-665E10.3, RP11-468N14.3, AC114755.2, RP11-295P22.3, RP11-42I10.3, RP5-1014O16.1, RP5-945F2.1, RP11-432M8.20, CTC-457E21.7, HLA-DQB3, RP11-23B5.2, RP5-1193P9.2, RP11-107P7.2, RP11-471J7.1, RPS27P18, RP11-408E5.8, RP11-279O22.1, RP11-415H23.4, AC087499.8,
RP3-354N19.1, RP13-34L8.8, WI2-2221J1.1, RPS28P1, RP1-66C13.1, CTD-2533K21.1, RP5-1014O16.10, MTND4LP26, RP11-350G8.4, RP11-576N17.6, CTD-2060F24.1, RP11-221H10.1, RBMY1J, RP11-448N11.3, RP5-1014O16.9, AC005176.1, RP11-121C1.1, SS18L2P2, RP11-802H3.1, AC139712.1, AC096649.1, KRTAP8-2P, RP11-89M20.1, RP4-655L22.5, RP11-569H17.1
